Organism: Homo sapiens
Source: miEAA, GO Annotations indirect mature

microRNAs (3):
- hsa-miR-148a-3p
- hsa-miR-152-3p
- hsa-miR-148b-3p

microRNA set: gastrin receptor activity (GO:0015054)
